# increased duration of protein phosphorylation during cellular response to methylglyoxal

Organism: Schizosaccharomyces pombe
Source: PomBase single-locus phenotype annotations

A cellular process phenotype observed in the vegetative growth phase of the life cycle in which the duration of protein phosphorylation is longer than normal during a cellular response to methylglyoxal. All phosphorylation may be affected, or only phosphorylation of specific proteins, or even specific sites within specific proteins.

Genes whose perturbation gives this phenotype (1):
- glo1 (glyoxalase I glo1): glo1delta (deletion, Western blot assay) PMID:17919454

Identifier: FYPO:0004326
Synonyms: increased duration of protein phosphorylation during cellular response to methylglyoxal during vegetative growth; prolonged protein phosphorylation during cellular response to methylglyoxal
Parent terms: is a increased duration of protein modification during vegetative growth
